Gene set: cardioblast differentiation
Species: Homo sapiens
Database: Harmonizome dataset GO Biological Process Annotations 2023
Description: The process in which a relatively unspecialized mesodermal cell acquires the specialized structural and/or functional features of a cardioblast. A cardioblast is a cardiac precursor cell. It is a cell that has been committed to a cardiac fate, but will undergo more cell division rather than terminally differentiating. (Gene Ontology, GO_0010002)
Link: http://amigo.geneontology.org/amigo/term/GO_0010002
Set type: biological process
Association: gene-biological process associations from curated gene annotations
Measurement: association by literature curation

Genes (9):
TBXT, NOTCH1, NRG1, REST, EEF1AKMT4-ECE2, MYOCD, TGFB2, RBPJ, SRF
